# Soft Tissue Angiosarcoma

Organism: Homo sapiens
Source: DisGeNET, all sources
Class: Neoplastic Process

Score below 0.1, mostly text-mined (6):
KIT, PIK3CA, PIK3CB, PIK3CD, PIK3CG, PTEN

UMLS: C4055466
